Organism: Homo sapiens
Source: miEAA, miRTarBase mature

microRNAs (43):
hsa-miR-128-3p, hsa-miR-1295a, hsa-miR-132-3p, hsa-miR-15a-3p, hsa-miR-181a-5p, hsa-miR-210-3p, hsa-miR-3140-3p, hsa-miR-4703-3p, hsa-miR-4716-5p, hsa-miR-4717-5p, hsa-miR-4781-3p, hsa-miR-487a-5p, hsa-miR-487b-5p, hsa-miR-548a-5p, hsa-miR-548ab, hsa-miR-548ad-5p, hsa-miR-548ae-5p, hsa-miR-548ak, hsa-miR-548am-5p, hsa-miR-548ap-5p, hsa-miR-548aq-5p, hsa-miR-548ar-5p, hsa-miR-548as-5p, hsa-miR-548au-5p, hsa-miR-548av-5p,
hsa-miR-548ay-5p, hsa-miR-548b-5p, hsa-miR-548bb-5p, hsa-miR-548c-5p, hsa-miR-548d-5p, hsa-miR-548h-5p, hsa-miR-548i, hsa-miR-548j-5p, hsa-miR-548k, hsa-miR-548l, hsa-miR-548o-5p, hsa-miR-548w, hsa-miR-548y, hsa-miR-559, hsa-miR-5704, hsa-miR-6885-3p, hsa-miR-7852-3p, hsa-miR-8054

microRNA set: SH3BGRL
